Organism: Mus musculus
Source: Mouse Genome Informatics, Mammalian Phenotype annotations of single-gene genotypes

Genes whose perturbation gives this phenotype (5):
- Ccr7 (C-C motif chemokine receptor 7): Ccr7<tm1Rfor>/Ccr7<tm1Rfor> PMID:16473829
- Aire (autoimmune regulator): Aire<tm1Mmat>/Aire<tm1Mmat> PMID:15699112; Aire<tm1Ptsn>/Aire<tm1Ptsn> PMID:19265170
- Traf3ip2 (TRAF3 interacting protein 2): Traf3ip2<tm1.1Lix>/Traf3ip2<tm1.1Lix> PMID:18624351
- Ccl21a (C-C motif chemokine ligand 21 (serine)): plt/plt PMID:16473829
- Il12rb2 (interleukin 12 receptor, beta 2): Il12rb2<tm1Jm>/Il12rb2<tm1Jm> PMID:16081683

Phenotype: parotid gland inflammation
local accumulation of fluid, plasma proteins, and leukocytes in either of the largest of the major salivary glands situated below and in front of each ear
Identifier: MP:0013367
Synonyms: parotitis
Parent terms: is a salivary gland inflammation; is a abnormal parotid gland physiology
